Gene list: PIP(18:2(9Z,12Z)/18:1(9Z))
Species: Homo sapiens
Database: Harmonizome dataset HMDB Metabolites of Enzymes
Link: http://www.hmdb.ca/metabolites/HMDB09986
Set type: metabolite
Association: protein-metabolite associations by manual literature curation
Measurement: association by literature curation

Genes (80):
PLCXD1, ASAP1, PIGH, PITPNB, PIGG, ATP10B, PTDSS2, INPP5D, ATP9A, PIGO, PLCXD2, PIK3CD, PLCH1, PITPNM2, PIGB, PIGC, PLSCR1, PIGX, TPTE2, PLCXD3, PLCB3, PIK3C3, PLCD1, PLSCR5, PIGS,
ATP11C, ATP10A, ATP8B4, ATP11A, ATP8A1, PLA1A, PITPNA, PIGT, PTDSS1, PIK3CA, PLCB1, PIGN, INPPL1, ATP10D, PLSCR4, PIGU, PLCG1, PTEN, PITPNC1, PIK3CB, PIK3CG, ATP8B3, PLSCR2, PLCH2, ACAP1,
PIGF, PIGZ, PLTP, PIGV, PLSCR3, PIGA, PIP4P2, PLCD4, PLCB4, PLCB2, PREX1, PITPNM3, ATP8B1, PIP4P1, PIGY, ATP8B2, PIGW, PIGL, PITPNM1, PLCG2, ATP8A2, PLEKHA8, PLCZ1, PLCE1, PIGQ,
PIGM, ATP11B, PLCD3, CAVIN2, PISD
